3-methylbutanoyl-CoA dehydrogenase activity
Rattus norvegicus, Gene Ontology annotations

Catalysis of the reaction: 3-methylbutanoyl-CoA + H+ + oxidized [electron-transfer flavoprotein] = 3-methyl-(2E)-butenoyl-CoA + reduced [electron-transfer flavoprotein].

Identifier: GO:0008470
Synonyms: isovaleryl-CoA dehydrogenase activity
Parent terms: is a short-chain fatty acyl-CoA dehydrogenase activity
Aspect: molecular function
Evidence codes: IBA biological aspect of ancestor; IDA direct assay; IEA electronic annotation; ISO sequence orthology

Genes annotated directly (1):
- Ivd (isovaleryl-CoA dehydrogenase): enables, IDA PMID:2777793; IDA PMID:6401713; IEA; IBA; 1 more
